hsa-miR-627-5p
Homo sapiens, ENCORI (starBase), predicted sites supported by Argonaute CLIP-seq

Targets (745):
C3orf52, GIGYF1, RNF146, DDAH1, RHOG, THBS1, DAZAP1, IRF2BP2, GLCCI1, TXLNA, EPB41L4A, DCAF7, TMEM18, SLC25A5, ARHGAP1, TP53INP2, GOLT1B, UBR7, SEC61A1, RBAK, JPH4, ARIH2, RIMKLB, E2F5, MYO10,
SMCHD1, TPPP, CSNK1G3, CDK2, DGKZ, COL15A1, E2F2, THUMPD1, UFM1, TNFRSF10D, NUFIP2, ARID3B, C3orf38, RLIM, FAM76B, VAMP3, AP2B1, SPTBN1, B3GLCT, ADIPOR2, GATA3, HECW2, CFLAR, RHOF, SLC38A1,
PHC3, FLI1, CARM1, PEG10, HDAC4, RRS1, TPT1, DNAJB1, SURF4, SH3GLB1, RAB11FIP4, ADNP, CSTF2, OTUD4, CNOT6L, FABP3, SF1, USP37, LRATD2, RPS6KA2, MAPK11, RYBP, KIF3B, CAPN15, AC009879.3,
TBPL1, FAM234A, CLIP4, GNB5, PRKAB2, EARS2, ELK4, USP42, ZNF419, TXNDC5, SPRY4, MAN1B1, TBC1D22B, WDR1, PLA2G15, BEND4, MARCHF5, IKZF2, STK40, TXNIP, LETMD1, MYH9, TAOK2, LUZP1, ITGB8,
DGKE, AIF1L, MCM5, SKIDA1, DNAJC6, B4GALT1, ANKRD13A, KAT2A, STX16, RAB7A, FOXK1, MRPS27, BSG, DCP2, AK2, CHST14, APH1A, PAX9, PANK2, RRP1B, EIF3F, FBXO11, UBE2L3, GOLGA7, CRYBG1,
SLFN5, CHAF1A, EXOC8, PTGER4, ZNF217, RBFOX2, PDE4B, ZNF700, MIB1, SZRD1, CMTR1, PRDM2, PRKCI, ARPP19, ITGA2, KIAA1143, LPP, PDP1, SLC35D1, SNTB2, ZMYND8, TOMM22, NR2C2, FLCN, ANTXR1,
TCF4, GPD2, EHD3, VPS54, ARID2, FGFR3, ZNF512B, FEM1A, TACC1, NRP2, WDR5, SH3PXD2A, MTOR, PIK3C2A, TSPAN9, ELN, RGL1, MGAT4A, RHOU, CBFA2T3, WTAP, ATG13, RFNG, IPO9, TNRC6C,
MAP3K14, ADAT2, VXN, GPX3, PARP14, MRPL19, ZNF207, UBE2D3, CEBPG, NUCKS1, OLFM1, CD109, PUS7, SCN7A, DUSP5, KMT2A, MRPS28, GNA13, TMEM126B, CANT1, NR2F6, CHST3, RGS16, MRPL35, LIFR,
OGT, POLR1D, PLXNB2, SFMBT1, RAB14, BMP6, COMT, CCDC50, KMT5B, C5orf15, CDC42SE2, AMMECR1L, ARHGAP18, SPRING1, BEX4, RGS5, SERPINE1, ADGRL4, CSNK1G1, PTPN11, FAM107B, SLC9A1, NAB2, RPRM, CRTC3,
DNM1L, METTL9, UBE2R2, RBM12B, CCDC43, QSER1, CYRIA, TNRC6B, EEF2K, SPPL3, CALCOCO2, TFRC, DCUN1D3, EIF4EBP2, PAWR, KCTD12, PIK3R6, GJC1, CMTM4, ARMC5, RNF213, MAFK, USP14, APC, WASHC4,
ZNF652, ROBO2, TRIM22, EDEM1, SLC7A5, PTAR1, TBC1D14, KLHL12, RPL15, RFXAP, IMPDH1, CTDSPL2, NEK7, MKLN1, VAV2, SLC2A8, SLC12A9, SLC66A1, ZNF322, CC2D1A, SLC7A2, SRPRA, RNF7, CDC42SE1, UBXN7,
SQSTM1, CCDC6, ATF7, CD59, ACTB, ZDHHC5, HNRNPD, LUC7L3, DTX3L, JOSD1, PLAGL2, PDGFRB, TRIM59, DOCK5, CDYL2, ZKSCAN8, HSPA5, RFFL, METTL16, SLC11A2, BTRC, TMEM14B, LONRF2, NOL4L, EAF1,
GNAQ, ABLIM1, SLC2A4, DUSP3, RAB35, TTYH3, DST, PIP4K2A, SPCS2, COL4A1, ZNF106, SERPINE2, BCL10, CD4, PTGS1, SAR1A, FAM43A, PPIB, SORBS3, TRMT11, NOP2, GNB1, ACBD3, FBXO3, KDSR,
FOS, CEP350, ATP6V1A, CDCP1, NEDD4, GLRX5, TIMM23, SLC67A2, HECTD3, ACTN4, COQ10B, RBBP4, CYP4V2, APLP2, ADO, VPS37B, SKAP2, MSRB3, KDM1B, CBX5, CCNT2, RBM5, PAK1, ARL13B, FJX1,
KLC2, ANXA11, PNPLA2, FZD4, UBXN2B, SRSF2, ADM2, TFPI2, ERRFI1, SYT9, CCN2, ANKRD10, RGMB, FOXN3, CD164, PTGFRN, PIK3R3, HNRNPUL1, BTF3L4, SOAT1, MEF2D, AXL, HOXB4, PMAIP1, ERMP1,
SMARCD1, BLOC1S5-TXNDC5, USP53, RBPMS2, CHMP6, RIMS4, MZT1, SUMF2, DAG1, AC006064.6, CYBRD1, FBXO30, BROX, CAPN7, ZBTB34, UBE2A, JMJD1C, ARID5B, CAPN2, MIEF1, ELK3, ZNF12, SLC25A36, RIT1, ENAH,
GNPNAT1, LDB3, HACD3, FUT8, MAPRE1, MARCKS, ATG4D, PLXNA1, TMEM97, TGOLN2, RBM12, NLE1, UBE2J1, CISD2, SH3BP4, UBE2G2, RAP2A, SLC35A4, PLEKHG3, FAM199X, RRP15, MYADM, ICE2, FANCA, HEG1,
CAV2, BTLA, EPS15, RAB8B, ALDOC, PRUNE1, CARF, ZNF124, VPS26A, ARHGDIB, RAB11FIP2, KCTD17, BCL9L, ZDHHC1, PSD4, UBAP1, MYDGF, MYD88, TMEM64, POGK, ANGPTL4, MFSD6, ZNF395, DAAM2, SULF1,
MDH1, SEC16A, STX3, ERP29, TMEM106B, FHIP2A, PNMA2, FXYD6, ZMIZ1, SLC7A1, PFKFB2, KBTBD8, BAG4, PRMT2IP, CRKL, BCL2L13, PHLDA3, ADGRG1, CAVIN1, LZTS3, ABCA2, RAC1, PLXND1, CYB561D1, PSME3,
TMEM203, BHLHE40, TBCB, XPO6, CREB3L2, CNNM4, LIN28B, MAP2K4, LRRC57, CREBBP, RANBP9, AC022415.2, UBE2Q2, ZNF567, FOXO3, EFCAB14, NR2C2AP, TBC1D2B, MCM8, MTAP, AK3, JUNB, ANKRD46, STX6, CYP2S1,
CDCA3, RBSN, NCOA4, H2AX, EPHA2, GXYLT1, TTC4, NOS3, ZFC3H1, RTN3, PTP4A1, HNRNPU, PAFAH2, BCL3, RAD21, SLC71A2, CDK6, MTDH, APOOL, TRIM37, SKIL, TLCD4, CRY2, KANK2, PIK3CD,
PLCG1, ATP6V0E2, RAB6B, LRRC58, STARD7, DDX6, RASSF8, SELENOP, BMPR2, RPAP2, SOWAHC, NREP, PBXIP1, ADAMTS4, ZNF664, TOMM20, PALM2AKAP2, NFE2L3, RAB11FIP1, SPTLC2, PDCD1LG2, PRKAA1, SYPL2, GNB4, BLOC1S6,
SEPTIN11, MRPL4, VAV3, MED22, DCK, IGF2BP1, RAB3C, EIF4G3, CNEP1R1, METTL8, AL049844.1, DCP1A, IBTK, ZNF441, LHFPL6, DCBLD2, TNPO2, MEAK7, AL135905.2, SRFBP1, GABRG2, SLC5A3, PARD6B, NKTR, HSD17B12,
DPAGT1, SEMA6A, KLHL5, GTPBP2, CYB561A3, SLC7A6, DCAF16, SHMT2, SPECC1L, LCLAT1, EIF2S3, GIMAP1-GIMAP5, SRRM4, SDHAF2, VOPP1, MRTFB, FOXK2, IGFBP4, KIAA0232, ADD1, UBE2L6, BCAT2, NUP210, UBL4A, MAP3K9,
NUAK2, AMOTL1, MTPN, CDC42EP3, ING5, KIAA1958, PAK2, AAK1, SIGMAR1, DYNLT3, SLC9A2, GIMAP5, PRKCB, PTPRJ, OPN3, IQSEC2, SUSD6, BACH1, PHF6, DNAJB4, TNFRSF10B, STOM, PTPRK, SATB2, RICTOR,
TMEM50A, PRKDC, LASP1, MXD3, NDFIP2, BLTP1, MBD1, ZNF844, WEE1, PPP6R2, PHLPP2, IFNLR1, AC008770.4, ARHGAP19, DNAJB9, ABAT, NUP160, ATP6V1G1, CHP1, DYNC1I1, CTNNB1, PTTG1IP, ARL6IP1, NFAT5, HNRNPDL,
PPP1R14C, VEGFB, ARFGEF3, GAB1, ARCN1, CHKA, ZFX, WDR76, CD81, LNPK, LAMA4, NAP1L1, MRFAP1, HIPK2, IMPA1, CRACR2B, BUB1B, TRAK1, DSTYK, SAMTOR, LZTR1, EIF4E3, RUFY2, MLXIP, SPOCK2,
SYN1, C6orf62, ANKRD17, SET, CEBPD, RNF4, TMED2, PTPRE, DNAJC8, TMEM168, BRPF1, ZBTB7B, TRIM44, C1QL3, DHDDS, AC036214.3, ZNF609, NKAPD1, PPP6C, FLVCR1, INTS3, ZDHHC23, CNRIP1, PHACTR2, SPOCK1,
SPTY2D1, ZBTB33, INSIG1, RTL8C, PDPK1, ERV3-1, ZNF805, PCGF5, SLC7A11, ACVRL1, ENTPD4, BTG2, AC008770.2, DERL1, GAN, NAV2, STAT3, MROH7-TTC4, ZNF791, ADCY2, ROGDI, MMP2, MLEC, ARPIN, TCF7L1,
PVR, SPRED2, RIMOC1, FAM20B, AC009879.2, COPS7B, CDCA7L, YTHDF3, PIM1, RAB22A, CCNL1, RAB1A, NEDD4L, KIF1A, RMDN3, WSB2, ZNF117, THRB, PDCD6IP, XIAP
